microRNA set: nuclear membrane disassembly (GO:0051081)
Species: Homo sapiens
Database: miEAA, GO Annotations indirect mature

microRNAs (46):
- hsa-miR-4660
- hsa-miR-4689
- hsa-miR-6827-5p
- hsa-miR-31-5p
- hsa-miR-378a-5p
- hsa-miR-657
- hsa-miR-3150b-3p
- hsa-miR-4784
- hsa-miR-1296-5p
- hsa-let-7b-5p
- hsa-miR-505-5p
- hsa-miR-25-3p
- hsa-miR-296-5p
- hsa-miR-3120-3p
- hsa-miR-1322
- hsa-miR-2276-3p
- hsa-miR-92a-1-5p
- hsa-miR-10b-3p
- hsa-miR-6858-5p
- hsa-miR-16-5p
- hsa-miR-593-5p
- hsa-miR-3686
- hsa-miR-100-5p
- hsa-miR-183-5p
- hsa-miR-210-3p
- hsa-miR-1233-5p
- hsa-miR-1224-3p
- hsa-miR-874-3p
- hsa-miR-93-5p
- hsa-miR-22-3p
- hsa-miR-874-5p
- hsa-miR-942-3p
- hsa-miR-615-3p
- hsa-miR-1301-3p
- hsa-miR-4779
- hsa-miR-6778-5p
- hsa-miR-3665
- hsa-miR-509-3-5p
- hsa-miR-877-5p
- hsa-let-7e-5p
- hsa-miR-155-5p
- hsa-miR-5189-3p
- hsa-miR-4708-3p
- hsa-miR-5047
- hsa-miR-361-5p
- hsa-miR-3616-3p
